dendritic cell differentiation
Sus scrofa, Gene Ontology annotations

The process in which a precursor cell type acquires the specialized features of a dendritic cell. A dendritic cell is a leukocyte of dendritic lineage specialized in the uptake, processing, and transport of antigens to lymph nodes for the purpose of stimulating an immune response via T cell activation.

Identifier: GO:0097028
Parent terms: is a mononuclear cell differentiation
Child terms with annotated genes: myeloid dendritic cell differentiation (8); mature conventional dendritic cell differentiation (2)
Aspect: biological process
Evidence codes: IEA electronic annotation

Genes annotated directly: involved in, IEA (8):
AXL, BATF3, CSF2, FLT3LG, GAS6, IL4, TREM2, TRPM2

Further genes annotated to more specific terms (7):
- BATF (basic leucine zipper ATF-like transcription factor)
- BATF2 (basic leucine zipper ATF-like transcription factor 2)
- CAMK4 (calcium/calmodulin dependent protein kinase IV)
- DCSTAMP (dendrocyte expressed seven transmembrane protein)
- F2RL1 (F2R like trypsin receptor 1)
- PRTN3 (proteinase 3)
- UBD (ubiquitin D)
